Organism: Homo sapiens
Source: Harmonizome dataset HMDB Metabolites of Enzymes
Set type: metabolite
Association: protein-metabolite associations by manual literature curation
Measurement: association by literature curation

Genes (34):
LIPF APOA1 APOA4 LIPC CD36 MGLL PNLIPRP2 MOGAT3 PNPLA4 DGAT2 LPL CPT1A CETP MTTP CES1 APOA5 DGAT1 APOC3 P4HB CPT1B SLC27A1 PNLIPRP1 APOE CEL MOGAT1
MOGAT2 LIPE CPT2 PNPLA3 PLB1 PNLIP APOB LIPA LIPG

Set: TG(18:1(11Z)/18:4(6Z,9Z,12Z,15Z)/18:3(6Z,9Z,12Z))
Link: http://www.hmdb.ca/metabolites/HMDB49583
